Organism: Homo sapiens
Source: Harmonizome dataset HMDB Metabolites of Enzymes
Set type: metabolite
Association: protein-metabolite associations by manual literature curation
Measurement: association by literature curation

Genes (108):
- AGK (acylglycerol kinase)
- AKAP13 (A-kinase anchoring protein 13)
- ARAF (A-Raf proto-oncogene, serine/threonine kinase)
- ARHGAP29 (Rho GTPase activating protein 29)
- ARHGAP45 (Rho GTPase activating protein 45)
- ARHGEF2 (Rho/Rac guanine nucleotide exchange factor 2)
- ARHGEF28 (Rho guanine nucleotide exchange factor 28)
- AWAT1 (acyl-CoA wax alcohol acyltransferase 1)
- AWAT2 (acyl-CoA wax alcohol acyltransferase 2)
- BRAF (B-Raf proto-oncogene, serine/threonine kinase)
- CDC42BPA (CDC42 binding protein kinase alpha)
- CDC42BPB (CDC42 binding protein kinase beta)
- CDC42BPG (CDC42 binding protein kinase gamma)
- CDIPT (CDP-diacylglycerol--inositol 3-phosphatidyltransferase)
- CDS1 (CDP-diacylglycerol synthase 1)
- CDS2 (CDP-diacylglycerol synthase 2)
- CEL (carboxyl ester lipase)
- CHPT1 (choline phosphotransferase 1)
- CIT (citron rho-interacting serine/threonine kinase)
- DAGLA (diacylglycerol lipase alpha)
- DAGLB (diacylglycerol lipase beta)
- DEF8 (differentially expressed in FDCP 8 homolog)
- DGAT1 (diacylglycerol O-acyltransferase 1)
- DGAT2 (diacylglycerol O-acyltransferase 2)
- DGAT2L6 (diacylglycerol O-acyltransferase 2 like 6)
- DGKA (diacylglycerol kinase alpha)
- DGKB (diacylglycerol kinase beta)
- DGKD (diacylglycerol kinase delta)
- DGKE (diacylglycerol kinase epsilon)
- DGKG (diacylglycerol kinase gamma)
- DGKH (diacylglycerol kinase eta)
- DGKI (diacylglycerol kinase iota)
- DGKK (diacylglycerol kinase kappa)
- DGKQ (diacylglycerol kinase theta)
- GAL3ST1 (galactose-3-O-sulfotransferase 1)
- GMIP (GEM interacting protein)
- KSR1 (kinase suppressor of ras 1)
- KSR2 (kinase suppressor of ras 2)
- LIPC (lipase C, hepatic type)
- LIPE (lipase E, hormone sensitive type)
- LIPF (lipase F, gastric type)
- LIPG (lipase G, endothelial type)
- LPL (lipoprotein lipase)
- MOGAT1 (monoacylglycerol O-acyltransferase 1)
- MOGAT2 (monoacylglycerol O-acyltransferase 2)
- MOGAT3 (monoacylglycerol O-acyltransferase 3)
- MYO9B (myosin IXB)
- PCYT1A (phosphate cytidylyltransferase 1A, choline)
- PGS1 (phosphatidylglycerophosphate synthase 1)
- PITPNM1 (phosphatidylinositol transfer protein membrane associated 1)
- PLCB1 (phospholipase C beta 1)
- PLCB2 (phospholipase C beta 2)
- PLCB3 (phospholipase C beta 3)
- PLCB4 (phospholipase C beta 4)
- PLCD1 (phospholipase C delta 1)
- PLCD3 (phospholipase C delta 3)
- PLCD4 (phospholipase C delta 4)
- PLCE1 (phospholipase C epsilon 1)
- PLCG1 (phospholipase C gamma 1)
- PLCG2 (phospholipase C gamma 2)
- PLCH1 (phospholipase C eta 1)
- PLCH2 (phospholipase C eta 2)
- PLCZ1 (phospholipase C zeta 1)
- PLEKHM1 (pleckstrin homology and RUN domain containing M1)
- PLEKHM3 (pleckstrin homology domain containing M3)
- PLPP1 (phospholipid phosphatase 1)
- PLPP2 (phospholipid phosphatase 2)
- PLPP3 (phospholipid phosphatase 3)
- PNLIP (pancreatic lipase)
- PNLIPRP1 (pancreatic lipase related protein 1)
- PNLIPRP2 (pancreatic lipase related protein 2 (gene/pseudogene))
- PNLIPRP3 (pancreatic lipase related protein 3)
- PNPLA2 (patatin like domain 2, triacylglycerol lipase)
- PNPLA3 (patatin like domain 3, 1-acylglycerol-3-phosphate O-acyltransferase)
- PNPLA4 (patatin like domain 4, phospholipase and triacylglycerol lipase)
- PRKCA (protein kinase C alpha)
- PRKCB (protein kinase C beta)
- PRKCD (protein kinase C delta)
- PRKCE (protein kinase C epsilon)
- PRKCG (protein kinase C gamma)
- PRKCH (protein kinase C eta)
- PRKCI (protein kinase C iota)
- PRKCQ (protein kinase C theta)
- PRKCZ (protein kinase C zeta)
- PRKD1 (protein kinase D1)
- PRKD2 (protein kinase D2)
- PRKD3 (protein kinase D3)
- RAF1 (Raf-1 proto-oncogene, serine/threonine kinase)
- RAPGEF2 (Rap guanine nucleotide exchange factor 2)
- RASGRP1 (RAS guanyl releasing protein 1)
- RASGRP2 (RAS guanyl releasing protein 2)
- RASGRP4 (RAS guanyl releasing protein 4)
- RASSF1 (Ras association domain family member 1)
- ROCK1 (Rho associated coiled-coil containing protein kinase 1)
- ROCK2 (Rho associated coiled-coil containing protein kinase 2)
- SGMS1 (sphingomyelin synthase 1)
- SGMS2 (sphingomyelin synthase 2)
- SLC27A1 (solute carrier family 27 member 1)
- STAC3 (SH3 and cysteine rich domain 3)
- TNS2 (tensin 2)
- TRPC3 (transient receptor potential cation channel subfamily C member 3)
- TRPC6 (transient receptor potential cation channel subfamily C member 6)
- TRPC7 (transient receptor potential cation channel subfamily C member 7)
- UNC13A (unc-13 homolog A)
- UNC13B (unc-13 homolog B)
- UNC13C (unc-13 homolog C)
- VAV2 (vav guanine nucleotide exchange factor 2)
- VAV3 (vav guanine nucleotide exchange factor 3)

Set: DG(22:2n6/0:0/20:4n3)
Link: http://www.hmdb.ca/metabolites/HMDB56347
